# metanephros (part 4 of 13)

Organism: Mus musculus
Source: Alliance of Genome Resources curated wild-type expression
Aspect: anatomical structure
Further genes annotated only to more specific terms: 915

Genes expressed here, continued:
- Dcun1d1: (TS28, northern) PMID:10777668
- Dcx: (TS22, RNA in situ) PMID:16869982; (TS21, RNA in situ)
- Dcxr: (TS28, knock-in reporter) PMID:24194600
- Ddah2: (TS22, RNA in situ) PMID:14681479
- Ddb1: (TS28, western) PMID:28178526
- Ddc: (TS27, RT-PCR) PMID:17967881; (TS22, RNA in situ) PMID:14681479
- Ddit3: (TS28, knock-in reporter) PMID:24194600
- Ddost: (TS22, RNA in situ) PMID:14681479
- Ddr1: (TS28, RNase protection) PMID:8622863
- Ddr2: (TS21, RNA in situ)
- Ddrgk1: (TS28, knock-in reporter) PMID:24194600
- Ddt: (TS21, RNA in situ); (TS28, knock-in reporter) PMID:24194600
- Ddx1: (TS28, knock-in reporter) PMID:24194600
- Ddx17: (TS23, RNA in situ) PMID:21267068
- Ddx20: (TS28, northern) PMID:10767334
- Ddx21 (DExD box helicase 21): (TS20, RNA in situ)
- Ddx39a: (TS28, knock-in reporter) PMID:24194600
- Ddx3x (DEAD box helicase 3, X-linked): (TS28, northern) PMID:8649829; (TS28, northern) PMID:12023983; 4 more
- Ddx3y: (TS28, RT-PCR) PMID:12023983; (TS28, RT-PCR) PMID:16728723; 2 more
- Ddx47: (TS20, RNA in situ)
- Ddx5 (DEAD box helicase 5): (TS22, RNA in situ) PMID:14681479
- Ddx54: (TS28, knock-in reporter) PMID:24194600
- Def6: (TS28, northern) PMID:10460589
- Def8: (TS28, northern) PMID:10460589
- Defb19: (TS28, RT-PCR) PMID:12617826
- Degs1: (TS22, RNA in situ) PMID:14681479
- Dennd2b: (TS23, RNA in situ) PMID:19843505
- Dennd2d: (TS28, knock-in reporter) PMID:24194600
- Depdc5: (TS28, knock-in reporter) PMID:24194600
- Depdc7: (TS28, northern) PMID:10568747
- Depp1: (TS28, RNA in situ)
- Derl3: (TS28, northern) PMID:11422294
- Desi2: (TS26, immunohistochemistry) PMID:23567336; (TS28, western) PMID:23567336
- Deup1: (TS28, knock-in reporter) PMID:24194600
- Dffa: (TS28, northern) PMID:10601318
- Dgat2: (TS22, RNA in situ) PMID:14681479
- Dgcr2: (TS28, RT-PCR) PMID:14614146; (TS28, RT-PCR)
- Dgcr6 (DiGeorge syndrome critical region gene 6): (TS28, RT-PCR) PMID:14614146; (TS28, northern) PMID:9605865
- Dgcr8 (DGCR8, microprocessor complex subunit): (TS28, RT-PCR) PMID:14614146; (TS28, northern) PMID:12705904
- Dgkq: (TS28, knock-in reporter) PMID:24194600; (TS22, RT-PCR) PMID:24079595
- Dgkz: (TS22, RNA in situ) PMID:14681479
- Dglucy: (TS26, RT-PCR) PMID:28266638; (TS24, RT-PCR) PMID:28266638; 4 more
- Dhcr24: (TS22, RNA in situ) PMID:14681479
- Dhfr: (TS28, RNase protection) PMID:1989904
- Dhh: (TS28, RT-PCR)
- Dhodh: (TS22, RNA in situ) PMID:14681479
- Dhrs3: (TS22, RNA in situ) PMID:14681479
- Dhx15: (TS28, RT-PCR) PMID:34654883
- Dhx16: (TS28, knock-in reporter) PMID:24194600
- Dhx29: (TS28, knock-in reporter) PMID:24194600
- Dhx30: (TS28, knock-in reporter) PMID:24194600
- Dhx40: (TS28, knock-in reporter) PMID:24194600
- Dhx9: (TS23, RNA in situ) PMID:21267068
- Diaph1: (TS28, RT-PCR) PMID:26272686
- Diaph3: (TS28, knock-in reporter) PMID:24194600
- Dicer1: (TS28, RT-PCR) PMID:11889553; (TS28, RT-PCR) PMID:24209619; 4 more
- Dido1: (TS28, northern) PMID:10393935
- Dio1: (TS28, RT-PCR); (TS28, northern) PMID:15831471
- Dio3: (TS26, RT-PCR) PMID:17959172
- Dio3os: (TS27, RT-PCR) PMID:16309881; (TS28, RT-PCR) PMID:16309881
- Dip2a (disco interacting protein 2 homolog A): (TS28, RT-PCR) PMID:12466854; (TS28, RT-PCR) PMID:20861081; 2 more
- Dip2b: (TS28, western) PMID:32153366
- Dis3l2: (TS26, western) PMID:29950491
- Disc1: (TS28, western) PMID:27287808
- Disp1 (dispatched RND transporter family member 1): (TS23, RNA in situ)
- Dixdc1: (TS28, RT-PCR) PMID:15857680; (TS22, RNA in situ) PMID:16378754; 2 more
- Dkc1: (TS28, northern) PMID:10903840
- Dkk1: (TS24, RNA in situ) PMID:17610272; (TS26, RNA in situ); 13 more
- Dkk2: (TS26, RNA in situ); (TS28, RT-PCR) PMID:10495270; 2 more
- Dkk3: (TS23, RNA in situ) PMID:21267068; (TS28, RT-PCR) PMID:10495270
- Dkk4: (TS22, RNA in situ) PMID:14681479; (TS23, RNA in situ) PMID:21267068
- Dlc1: (TS28, western) PMID:20199662; (TS28, RT-PCR) PMID:20199662; 1 more
- Dld: (TS28, RNA in situ); (TS26, RNA in situ); 2 more
- Dlg1: (TS26, western) PMID:23349879; (TS23, western) PMID:17435047; 3 more
- Dlg5 (discs large MAGUK scaffold protein 5): (TS28, knock-in reporter) PMID:24194600
- Dlk1: (TS26, RT-PCR) PMID:17959172; (TS24, RNA in situ) PMID:30888503; 2 more
- Dlk2: (TS24, RNA in situ) PMID:30888503; (TS24, immunohistochemistry) PMID:30888503
- Dll1: (TS22, RNA in situ) PMID:14681479; (TS23, RNA in situ); 7 more
- Dll4: (TS28, northern) PMID:10837024
- Dlst: (TS22, RNA in situ) PMID:14681479; (TS22, RNA in situ) PMID:17626619; 2 more
- Dlx2: (TS22, RNA in situ) PMID:14681479
- Dlx3: (TS22, RNA in situ) PMID:14681479
- Dmac2l: (TS28, knock-in reporter) PMID:24194600
- Dmap1: (TS28, knock-in reporter) PMID:24194600
- Dmbt1: (TS28, northern) PMID:10444583
- Dmd: (TS20, RNA in situ) PMID:7987307; (TS20, RNA in situ) PMID:8589441; 1 more
- Dmgdh: (TS23, RNA in situ)
- Dmp1: (TS28, knock-in reporter) PMID:24194600
- Dmpk (dystrophia myotonica-protein kinase): (TS28, RT-PCR) PMID:9158137; (TS20, RT-PCR) PMID:9158137
- Dmrt2: (TS27, RT-PCR) PMID:33707608; (TS22, RT-PCR) PMID:12609607
- Dmrt3: (TS22, RNA in situ) PMID:12609607; (TS22, RT-PCR) PMID:12609607
- Dmrta1: (TS22, RT-PCR) PMID:12609607
- Dmrta2: (TS22, RT-PCR) PMID:12609607; (TS22, RNA in situ) PMID:14681479
- Dmrtc1a: (TS21, RT-PCR) PMID:16488114
- Dmwd: (TS28, northern) PMID:7633444
- Dnaaf1 (dynein, axonemal assembly factor 1): (TS28, RT-PCR) PMID:31107948
- Dnaaf2: (TS23, RNA in situ) PMID:21267068; (TS28, RT-PCR) PMID:31107948; 1 more
- Dnaaf4: (TS28, RT-PCR) PMID:31107948; (TS28, knock-in reporter) PMID:24194600
- Dnaaf5: (TS28, RT-PCR) PMID:31107948
- Dnah11: (TS25, RT-PCR) PMID:17251353
- Dnaja1: (TS28, knock-in reporter) PMID:24194600
- Dnaja4: (TS28, knock-in reporter) PMID:24194600
- Dnajb12: (TS28, knock-in reporter) PMID:24194600
- Dnajb3: (TS28, knock-in reporter) PMID:24194600
- Dnajb5: (TS23, RNA in situ) PMID:21267068
- Dnajb7: (TS28, knock-in reporter) PMID:24194600
- Dnajb9: (TS22, RNA in situ) PMID:14681479
- Dnajc14 (DnaJ heat shock protein family (Hsp40) member C14): (TS28, knock-in reporter) PMID:24194600
- Dnajc15: (TS21, RNA in situ); (TS28, knock-in reporter) PMID:24194600
- Dnajc16: (TS22, RNA in situ) PMID:14681479; (TS28, knock-in reporter) PMID:24194600
- Dnajc18: (TS28, knock-in reporter) PMID:24194600
- Dnajc22: (TS28, RNA in situ)
- Dnajc24: (TS28, northern) PMID:11595173
- Dnajc28 (DnaJ heat shock protein family (Hsp40) member C28): (TS28, knock-in reporter) PMID:24194600
- Dnajc3: (TS28, RT-PCR)
- Dnajc30: (TS28, knock-in reporter) PMID:24194600
- Dnajc5g: (TS28, knock-in reporter) PMID:24194600
- Dnajc7: (TS28, knock-in reporter) PMID:24194600
- Dnajc9: (TS28, knock-in reporter) PMID:24194600
- Dnase1: (TS28, knock-in reporter) PMID:24194600
- Dnase1l2: (TS28, knock-in reporter) PMID:24194600
- Dnhd1: (TS28, knock-in reporter) PMID:24194600
- Dnm1: (TS28, knock-in reporter) PMID:24194600
- Dnm2 (dynamin 2): (TS22, RNA in situ) PMID:23092955; (TS24, RNA in situ) PMID:23092955
- Dnm3: (TS25, RT-PCR) PMID:15885504; (TS28, RT-PCR) PMID:15885504
- Dnm3os: (TS23, RNA in situ); (TS28, RT-PCR) PMID:15885504; 5 more
- Dnmt1: (TS28, northern) PMID:9887097; (TS22, RNA in situ) PMID:14681479; 1 more
- Dnmt3a: (TS28, knock-in reporter) PMID:24194600; (TS28, RT-PCR) PMID:12406579; 1 more
- Dnmt3b: (TS28, northern) PMID:9662389; (TS28, northern) PMID:12801642; 1 more
- Dnmt3l: (TS22, RNA in situ) PMID:14681479; (TS28, RT-PCR) PMID:11306809; 1 more
- Dnttip1: (TS28, knock-in reporter) PMID:24194600
- Dock1: (TS28, northern) PMID:18820033
- Dock5 (dedicator of cytokinesis 5): (TS28, northern) PMID:18820033; (TS28, RT-PCR) PMID:18820033
- Dock6: (TS28, RT-PCR) PMID:21820096
- Dok2: (TS28, western) PMID:10428862
- Dok5: (TS28, RT-PCR) PMID:19800350
- Dolpp1: (TS22, RNA in situ) PMID:14681479
- Donson (downstream neighbor of SON): (TS28, RT-PCR) PMID:12466854; (TS22, RNA in situ) PMID:28630177
- Dop1b: (TS28, RT-PCR) PMID:12466854
- Dpep1: (TS23, RNA in situ)
- Dpf1 (double PHD fingers 1): (TS28, knock-in reporter) PMID:24194600
- Dpf2: (TS20, RT-PCR) PMID:32504627; (TS24, RT-PCR) PMID:32504627; 7 more
- Dpf3 (double PHD fingers 3): (TS23, RT-PCR) PMID:32504627; (TS24, RT-PCR) PMID:32504627; 7 more
- Dph1: (TS22, RT-PCR) PMID:11527402; (TS26, western) PMID:14744934; 1 more
- Dpm1: (TS22, RNA in situ) PMID:14681479
- Dpm2 (dolichyl-phosphate mannosyltransferase subunit 2, regulatory): (TS28, knock-in reporter) PMID:24194600
- Dpm3: (TS28, knock-in reporter) PMID:24194600
- Dpp4: (TS23, RNA in situ) PMID:21267068
- Dpp8: (TS25, RNA in situ) PMID:19581630; (TS28, western) PMID:19581630
- Dpp9: (TS28, knock-in reporter) PMID:24194600
- Dppa1: (TS28, knock-in reporter) PMID:24194600
- Dppa3: (TS28, northern) PMID:11900980
- Dppa5a: (TS28, northern) PMID:12787504
- Dpy19l1: (TS22, RNA in situ) PMID:27959946
- Dpy19l4: (TS28, northern) PMID:11297529
- Dpyd: (TS22, RNA in situ) PMID:14681479; (TS23, RNA in situ) PMID:21267068
- Dpysl4: (TS22, RNA in situ) PMID:14681479
- Dram1: (TS28, knock-in reporter) PMID:24194600
- Dram2: (TS28, knock-in reporter) PMID:24194600
- Drc8: (TS28, knock-in reporter) PMID:24194600
- Drd1: (TS28, RT-PCR)
- Drd2: (TS28, RT-PCR)
- Drd3: (TS28, RT-PCR)
- Drd5: (TS28, RT-PCR)
- Drg1: (TS28, northern) PMID:1280421; (TS22, RNA in situ) PMID:14681479; 2 more
- Drosha: (TS28, northern) PMID:12191433; (TS23, RNA in situ) PMID:21267068; 2 more
- Dsc2: (TS28, RT-PCR)
- Dsc3 (desmocollin 3): (TS27, RT-PCR) PMID:41253053
- Dscaml1: (TS28, northern) PMID:12051741
- Dse: (TS28, knock-in reporter) PMID:24194600
- Dsg2: (TS28, RT-PCR) PMID:12787123
- Dspp: (TS21, immunohistochemistry) PMID:16937369; (TS21, RT-PCR) PMID:16937369
- Dst: (TS22, RNA in situ) PMID:11514586; (TS28, knock-in reporter) PMID:24194600
- Dstn: (TS28, northern) PMID:11809832; (TS28, western) PMID:15649475
- Dstyk: (TS28, northern) PMID:17123648; (TS28, RNA in situ) PMID:17123648; 2 more
- Dtd1: (TS22, RNA in situ) PMID:14681479
- Dtl: (TS23, RNA in situ) PMID:28705898
- Dtna: (TS21, immunohistochemistry) PMID:15261837; (TS20, immunohistochemistry) PMID:15261837
- Dtx1 (deltex 1, E3 ubiquitin ligase): (TS22, RNA in situ) PMID:17953485; (TS22, RNA in situ) PMID:14681479
- Dtx2: (TS23, RNA in situ) PMID:21267068
- Dtymk: (TS22, RNA in situ) PMID:14681479
- Duoxa1: (TS28, RT-PCR) PMID:20233719
- Duoxa2: (TS28, RT-PCR) PMID:20233719
- Dusp1: (TS22, RNA in situ) PMID:14681479
- Dusp10: (TS22, RNA in situ) PMID:14681479
- Dusp14: (TS23, RNA in situ) PMID:21267068; (TS22, RNA in situ) PMID:14681479
- Dusp16 (dual specificity phosphatase 16): (TS22, RNA in situ) PMID:14681479
- Dusp22: (TS28, northern) PMID:12138158
- Dusp6: (TS23, RNA in situ); (TS23, RNA in situ) PMID:21267068
- Dusp7: (TS22, RNA in situ) PMID:14681479
- Dusp9: (TS28, northern) PMID:11988087; (TS23, RNA in situ) PMID:21267068; 2 more
- Dvl1: (TS21, RT-PCR) PMID:24852369; (TS23, RNA in situ) PMID:21267068
- Dvl2: (TS28, RT-PCR); (TS28, RNase protection) PMID:8887313; 1 more
- Dvl3: (TS21, RT-PCR) PMID:24852369; (TS28, RT-PCR); 1 more
- DXHXS423: (TS28, northern) PMID:7757076
- Dync1h1 (dynein cytoplasmic 1 heavy chain 1): (TS27, RT-PCR) PMID:16309881; (TS28, RT-PCR) PMID:16309881
- Dync1i2: (TS28, northern) PMID:10049579; (TS28, RT-PCR) PMID:20657784
- Dync2li1: (TS25, RT-PCR) PMID:17251353
- Dynll1: (TS21, RT-PCR) PMID:24852369; (TS22, northern) PMID:22167198
- Dynll2 (dynein light chain LC8-type 2): (TS21, RT-PCR) PMID:24852369
- Dynlt1b: (TS28, northern) PMID:9185665
- Dyrk1a: (TS28, RT-PCR) PMID:8975710; (TS28, RT-PCR) PMID:12466854; 3 more
- Dyrk2: (TS28, northern) PMID:11159515
- Dyrk3: (TS28, northern) PMID:11159515
- Dytn: (TS28, RT-PCR) PMID:17233888
- Dzip1: (TS21, RNA in situ); (TS20, RNA in situ); 1 more
- E2f1 (E2F transcription factor 1): (TS21, RNA in situ) PMID:9376316; (TS26, RNA in situ) PMID:9376316
- E2f2: (TS26, RNA in situ) PMID:9376316
- E2f3: (TS26, RNA in situ) PMID:9376316; (TS21, RNA in situ) PMID:9376316; 1 more
- E2f4: (TS22, RNA in situ) PMID:14681479; (TS21, RNA in situ) PMID:9376316; 1 more
- E2f5: (TS21, RNA in situ) PMID:9376316
- E2f6: (TS28, western) PMID:34117224; (TS28, northern) PMID:11594747; 3 more
- E330034G19Rik: (TS27, RT-PCR) PMID:17567914
- E4f1 (E4F transcription factor 1): (TS22, RNA in situ) PMID:14681479; (TS28, northern) PMID:9530632; 1 more
- Eaf1: (TS28, knock-in reporter) PMID:24194600
- Eaf2: (TS23, RNA in situ) PMID:14517999; (TS28, northern) PMID:14517999
- Ebag9: (TS28, western) PMID:11374862; (TS28, northern) PMID:11374862
- Ebf1: (TS22, RNA in situ) PMID:14681479
- Ebf3: (TS28, RT-PCR) PMID:24786561
- Ece1: (TS28, northern) PMID:10811845
- Ece2: (TS28, northern) PMID:10811845
- Echs1 (enoyl Coenzyme A hydratase, short chain, 1, mitochondrial): (TS22, RNA in situ) PMID:14681479
- Eci2: (TS22, RNA in situ) PMID:14681479; (TS28, RNA in situ); 2 more
- Ecrg4: (TS28, RT-PCR) PMID:21349154
- Ecscr: (TS28, RT-PCR) PMID:19416853; (TS28, northern) PMID:19416853; 1 more
- Eda2r: (TS28, RT-PCR) PMID:14749376
- Edaradd: (TS23, RNA in situ)
- Edf1 (endothelial differentiation-related factor 1): (TS21, RNA in situ); (TS28, northern) PMID:11587857; 1 more
- Edil3: (TS25, RT-PCR) PMID:21518438; (TS22, RT-PCR) PMID:21518438
- Edn1: (TS22, RT-PCR) PMID:12193078; (TS28, northern) PMID:8824799; 5 more
- Edn2: (TS28, RT-PCR) PMID:12193078; (TS28, RT-PCR) PMID:10194519; 4 more
- Edn3: (TS28, RT-PCR) PMID:10194519
- Ednra: (TS26, northern) PMID:8587354; (TS28, knock-in reporter) PMID:24194600; 1 more
- Ednrb: (TS28, RT-PCR) PMID:10194519
- Eed: (TS22, RNA in situ) PMID:19535498; (TS23, RNA in situ) PMID:21267068
- Eef1a1 (eukaryotic translation elongation factor 1 alpha 1): (TS28, RT-PCR); (TS23, RNA in situ) PMID:28705898
- Eef1akmt2: (TS28, knock-in reporter) PMID:24194600
- Eef1b2: (TS28, RT-PCR) PMID:24589776; (TS27, RT-PCR) PMID:24589776
- Eem1: (TS23, immunohistochemistry) PMID:10822273
- Efcab14: (TS28, knock-in reporter) PMID:24194600
- Efemp1: (TS28, knock-in reporter) PMID:24194600
- Efemp2: (TS28, knock-in reporter); (TS28, RT-PCR); 1 more
- Efhb: (TS28, RT-PCR) PMID:15112104
- Efhc1: (TS28, western) PMID:18164683
- Efna1: (TS22, RNA in situ) PMID:14681479; (TS21, RNA in situ)
- Efna2: (TS22, RNA in situ) PMID:14681479
- Efna4: (TS28, knock-in reporter) PMID:24194600
- Efna5: (TS22, RNA in situ) PMID:14681479
- Efnb1: (TS28, northern) PMID:7649373; (TS26, RNA in situ); 3 more
- Efnb2: (TS23, RNA in situ) PMID:21267068; (TS28, RT-PCR) PMID:16565260; 2 more
- Efnb3: (TS26, northern) PMID:8808709
- Efr3a: (TS21, RNA in situ)
- Efs: (TS28, RT-PCR); (TS28, northern) PMID:8570184
- Egf: (TS28, RT-PCR); (TS26, RT-PCR) PMID:20843830
- Egfl6: (TS21, RNA in situ)
- Egfl7: (TS28, RT-PCR) PMID:15162510; (TS28, northern) PMID:15162510; 1 more
- Egfl8: (TS28, RT-PCR) PMID:15162510
- Egfr: (TS26, RT-PCR) PMID:20843830
- Egln3: (TS28, knock-in reporter) PMID:24194600; (TS28, RT-PCR) PMID:31202927
- Egr1: (TS21, RNA in situ); (TS23, RNA in situ); 4 more
- Ehbp1l1: (TS23, RNA in situ) PMID:21386911; (TS23, RNA in situ)
- Ehd1 (EH-domain containing 1): (TS28, northern) PMID:10395801
- Ehd3: (TS28, northern) PMID:12121420; (TS23, RNA in situ) PMID:21267068
- Ehf: (TS25, RT-PCR) PMID:16971476; (TS23, RNA in situ); 1 more
- Ehmt1: (TS22, RNA in situ) PMID:14681479
- Ehmt2: (TS22, RNA in situ) PMID:14681479
- Ei24: (TS28, RT-PCR); (TS28, northern) PMID:10965130
- Eid1: (TS28, northern) PMID:14585496
- Eid2 (EP300 interacting inhibitor of differentiation 2): (TS28, northern) PMID:14585496
- Eif1a: (TS28, northern) PMID:9753744
- Eif1ad: (TS28, knock-in reporter) PMID:24194600
- Eif1b (eukaryotic translation initiation factor 1B): (TS28, knock-in reporter) PMID:24194600
- Eif2ak2: (TS28, RT-PCR) PMID:12161430
- Eif2ak4: (TS26, RT-PCR) PMID:32324833
- Eif2b4: (TS28, knock-in reporter) PMID:24194600
- Eif2s2: (TS28, northern) PMID:12051830
- Eif2s3x: (TS28, northern) PMID:12023983
- Eif2s3y: (TS28, RT-PCR) PMID:12023983; (TS28, northern) PMID:12023983
- Eif3e: (TS28, western) PMID:30087825; (TS28, northern) PMID:7853537; 1 more
- Eif3m: (TS23, RNA in situ) PMID:10568747; (TS28, northern) PMID:10568747
- Eif4e: (TS28, RT-PCR) PMID:26095252; (TS28, western) PMID:26095252
- Eif4ebp3: (TS28, knock-in reporter) PMID:24194600
- Eif4enif1: (TS28, RT-PCR) PMID:16343815
- Eif4g2: (TS26, RT-PCR) PMID:20843830; (TS28, knock-in reporter) PMID:24194600; 1 more
- Eif4h: (TS28, knock-in reporter) PMID:24194600; (TS28, western) PMID:11003705; 1 more
- Elavl1 (ELAV like RNA binding protein 1): (TS23, RNA in situ); (TS20, RNA in situ); 5 more
- Elavl2: (TS28, northern) PMID:9763509; (TS27, RT-PCR) PMID:17567914
- Elavl4: (TS28, RT-PCR) PMID:20584986
- Elf1: (TS22, RNA in situ) PMID:14681479; (TS23, RNA in situ) PMID:21267068
- Elf2 (E74-like factor 2): (TS22, RNA in situ) PMID:14681479
- Elf3: (TS28, northern) PMID:9395241; (TS26, northern) PMID:9395241; 2 more
- Elf4: (TS22, RNA in situ) PMID:14681479
- Elf5: (TS27, northern) PMID:9840936; (TS28, northern) PMID:9840936; 3 more
- Elfn1: (TS28, knock-in reporter) PMID:24194600
- Elk1: (TS22, RNA in situ) PMID:14681479
- Elk3 (ETS transcription factor ELK3): (TS22, RNA in situ) PMID:14681479; (TS22, RNA in situ) PMID:11287193
- Ell (elongation factor RNA polymerase II): (TS28, northern) PMID:9037066
- Elmo1: (TS28, RT-PCR) PMID:31521773
- Elmo2 (engulfment and cell motility 2): (TS28, RT-PCR) PMID:31521773
- Elmo3: (TS28, knock-in reporter) PMID:24194600; (TS28, RT-PCR) PMID:15537664; 1 more
- Elmod1: (TS28, northern) PMID:22558334
- Elmod2: (TS28, knock-in reporter) PMID:24194600
- Elob: (TS21, RNA in situ)
- Eloc: (TS23, RNA in situ) PMID:21267068
- Elof1: (TS28, knock-in reporter) PMID:24194600
- Elovl1: (TS28, RT-PCR) PMID:21574244
- Elovl2: (TS22, RNA in situ) PMID:14681479
- Elovl4 (ELOVL fatty acid elongase 4): (TS28, RT-PCR) PMID:15028285
- Elovl5: (TS22, RNA in situ) PMID:14681479
- Elovl6: (TS20, RNA in situ); (TS22, RNA in situ) PMID:14681479
- Elp1: (TS28, northern) PMID:11747609
- Emb: (TS28, northern) PMID:1965893
- Emc10: (TS28, knock-in reporter) PMID:24194600
- Emc8: (TS28, knock-in reporter) PMID:24194600
- Emc9: (TS28, RT-PCR) PMID:11345588
- Emcn: (TS23, immunohistochemistry) PMID:32001436; (TS28, RT-PCR) PMID:11554756
- Emg1: (TS28, knock-in reporter) PMID:24194600; (TS28, northern) PMID:20858271
- Emilin1: (TS23, RNA in situ); (TS24, RNA in situ) PMID:12475644; 7 more
- Emilin2: (TS28, RT-PCR) PMID:14996434; (TS27, RT-PCR) PMID:14996434
- Emilin3: (TS27, RT-PCR) PMID:22334695
- Eml2: (TS28, knock-in reporter) PMID:24194600
- Eml4: (TS23, RNA in situ) PMID:17196341
- Emp3 (epithelial membrane protein 3): (TS23, northern) PMID:9204931; (TS28, northern) PMID:9204931
- Emx1: (TS22, immunohistochemistry) PMID:8843394; (TS28, knock-in reporter) PMID:24194600; 1 more
- Emx2: (TS19, RT-PCR) PMID:23616926; (TS28, RT-PCR) PMID:23616926; 6 more
- En1 (engrailed 1): (TS23, RNA in situ) PMID:21267068; (TS22, RNA in situ) PMID:14681479
- Enah (ENAH actin regulator): (TS28, RT-PCR) PMID:1420303
- Enc1: (TS21, RNA in situ); (TS22, RNA in situ) PMID:14681479
- Endod1: (TS24, RNA in situ) PMID:15226823
- Endog (endonuclease G): (TS28, immunohistochemistry) PMID:17762883
- Endou: (TS28, knock-in reporter) PMID:24194600
- Eng: (TS19, RT-PCR) PMID:15342483
- Enkd1: (TS28, RT-PCR) PMID:15537664
- Eno1: (TS20, RNA in situ) PMID:15339983; (TS20, RNA in situ); 3 more
- Eno2: (TS22, RNA in situ) PMID:17626619; (TS22, RNA in situ) PMID:14681479; 1 more
- Eno3: (TS28, RT-PCR); (TS22, RNA in situ) PMID:14681479; 1 more
- Enoph1: (TS22, RNA in situ) PMID:14681479
- Enox1: (TS28, knock-in reporter) PMID:24194600
- Enpep: (TS21, RNA in situ); (TS23, RNA in situ) PMID:21267068
- Enpp2: (TS22, RNA in situ) PMID:14681479; (TS24, RNA in situ) PMID:10473125; 3 more
- Enpp5 (ectonucleotide pyrophosphatase/phosphodiesterase 5): (TS28, knock-in reporter) PMID:24194600
- Entpd1: (TS28, knock-in reporter) PMID:24194600
- Entpd3: (TS22, RNA in situ) PMID:14681479
- Entpd4: (TS22, RNA in situ) PMID:14681479
- Entpd5: (TS28, RNA in situ); (TS28, western) PMID:10506756; 2 more
- Ep400: (TS28, knock-in reporter) PMID:24194600
- Epas1: (TS21, RNA in situ) PMID:9545558; (TS28, northern) PMID:9113979; 4 more
- Epb41: (TS28, knock-in reporter) PMID:24194600
- Epb41l1: (TS28, knock-in reporter) PMID:24194600
- Epb41l2: (TS24, RNA in situ) PMID:15226823
- Epb41l4a: (TS28, knock-in reporter) PMID:24194600
- Epb41l4b: (TS28, knock-in reporter) PMID:24194600
- Epb42: (TS24, RNA in situ) PMID:9427728
- Epc1: (TS28, western) PMID:17192267; (TS28, northern) PMID:9735366
- Epcam: (TS20, RNA in situ) PMID:16545622; (TS22, RNA in situ) PMID:14681479
- Epcip: (TS28, RT-PCR) PMID:12466854
- Epgn: (TS28, knock-in reporter) PMID:24194600
- Epha1: (TS28, northern) PMID:8552593
- Epha10: (TS28, knock-in reporter) PMID:24194600
- Epha2: (TS28, northern) PMID:8183555; (TS23, RNA in situ) PMID:7609620
- Epha4: (TS28, northern) PMID:1281307; (TS22, RNA in situ) PMID:14681479; 2 more
- Epha7: (TS20, RNA in situ) PMID:8541219; (TS22, RNA in situ) PMID:8541219; 4 more
- Ephb2: (TS22, RNA in situ) PMID:14681479
- Ephb3: (TS28, northern) PMID:7478528
- Ephb4: (TS28, northern) PMID:7478528; (TS28, RT-PCR)
- Ephx2: (TS22, RNA in situ) PMID:14681479
- Epn3 (epsin 3): (TS28, knock-in reporter) PMID:24194600
- Epo (erythropoietin): (TS28, RT-PCR) PMID:21127173
- Eps15: (TS22, immunohistochemistry) PMID:10906484; (TS20, immunohistochemistry) PMID:10906484
- Eps15l1: (TS20, immunohistochemistry) PMID:10906484; (TS22, immunohistochemistry) PMID:10906484
- Eps8 (EGFR pathway substrate 8): (TS28, RNA in situ); (TS28, northern) PMID:14565974; 3 more
- Eps8l1: (TS28, northern) PMID:14565974; (TS28, knock-in reporter) PMID:24194600
- Eps8l2: (TS26, RNA in situ); (TS28, northern) PMID:14565974; 3 more
- Eps8l3: (TS22, RNA in situ) PMID:14681479
- Eral1: (TS23, RNA in situ)
- Erap1: (TS28, knock-in reporter); (TS28, RT-PCR)
- Eras: (TS28, northern) PMID:12787504; (TS28, RT-PCR) PMID:28117393
- Erbb2: (TS28, RT-PCR)
- Erbb3 (erb-b2 receptor tyrosine kinase 3): (TS28, RT-PCR)
- Erc1: (TS28, knock-in reporter) PMID:24194600
- Erc2: (TS23, RNA in situ) PMID:21267068
- Ercc1: (TS28, northern) PMID:20407824; (TS28, western) PMID:20407824
- Ercc5 (excision repair cross-complementing rodent repair deficiency, complementation group 5): (TS28, knock-in reporter) PMID:24194600
- Ercc6l: (TS23, northern) PMID:15917148
- Erf: (TS28, knock-in reporter) PMID:24194600
- Erg: (TS20, immunohistochemistry) PMID:21060730; (TS22, RNA in situ) PMID:14681479; 3 more
- Erh: (TS22, RNA in situ) PMID:14681479
- Eri3: (TS28, knock-in reporter) PMID:24194600
- Ermp1: (TS28, knock-in reporter) PMID:24194600
- Ern1: (TS28, RT-PCR) PMID:11146108
- Ero1a: (TS28, RT-PCR) PMID:31202927
- Esam: (TS28, northern) PMID:11279107
- Esco2: (TS22, RNA in situ) PMID:14681479
- Esd: (TS22, RNA in situ) PMID:14681479
- Esm1: (TS28, RNA in situ) PMID:16956626; (TS28, northern) PMID:16956626; 1 more
- Espl1: (TS22, RNA in situ) PMID:14681479
- Espnl: (TS28, knock-in reporter) PMID:24194600
- Esr1: (TS28, RT-PCR); (TS22, RNA in situ) PMID:14681479
- Esrp2: (TS28, RT-PCR) PMID:15537664
- Esrra: (TS26, northern) PMID:9271417; (TS23, RNA in situ); 4 more
- Esrrb: (TS20, RNA in situ) PMID:18179891; (TS22, RNA in situ) PMID:18179891; 1 more
- Esrrg: (TS28, northern) PMID:10428842; (TS28, northern) PMID:10631096; 2 more
- Ess2: (TS20, RNA in situ) PMID:9499415; (TS28, northern) PMID:9499415; 1 more
- Esyt1: (TS28, RT-PCR) PMID:25486202; (TS28, RT-PCR) PMID:27399837
- Esyt2: (TS28, knock-in reporter) PMID:24194600; (TS28, RT-PCR) PMID:25486202; 1 more
- Esyt3: (TS28, RT-PCR) PMID:27399837
- Etfa: (TS22, RNA in situ) PMID:14681479
- Etfb (electron transferring flavoprotein, beta polypeptide): (TS22, RNA in situ) PMID:14681479
- Etfbkmt: (TS28, knock-in reporter) PMID:24194600
- Etfdh: (TS22, RNA in situ) PMID:14681479
- Ethe1: (TS28, knock-in reporter) PMID:24194600
- Etl4: (TS19, knock-in reporter) PMID:9706697; (TS28, northern) PMID:26678520; 1 more
- Etnk2: (TS21, RT-PCR) PMID:18755794
- Ets1: (TS28, northern) PMID:7689222; (TS22, northern) PMID:7689222; 2 more
- Ets2: (TS22, northern) PMID:7689222; (TS28, RT-PCR) PMID:12466854; 3 more
- Etv1: (TS28, northern) PMID:1340465; (TS28, northern) PMID:9285689
- Etv4 (ets variant 4): (TS23, RNA in situ) PMID:28705898; (TS23, RNA in situ)
- Etv5: (TS28, northern) PMID:9285689; (TS22, knock-in reporter) PMID:30923534; 3 more
- Etv6: (TS22, RNA in situ) PMID:14681479; (TS28, northern) PMID:9250681; 1 more
- Eva1b: (TS23, RNA in situ) PMID:21267068
- Eva1c: (TS22, RNA in situ) PMID:12466854; (TS28, RT-PCR) PMID:12466854
- Evc2: (TS28, northern) PMID:12136126
- Evi5: (TS28, northern) PMID:9070650
- Evl: (TS28, western) PMID:10069337; (TS28, knock-in reporter) PMID:24194600
- Ewsr1: (TS28, western) PMID:11422378; (TS20, RT-PCR) PMID:19998061; 4 more
- Exo1: (TS23, RNA in situ) PMID:21267068; (TS21, RNA in situ)
- Exoc3l: (TS23, RNA in situ) PMID:21267068
- Exoc6: (TS28, knock-in reporter) PMID:24194600
- Exosc1: (TS28, RT-PCR) PMID:37940010; (TS28, RT-PCR)
- Exosc10: (TS28, RT-PCR) PMID:37940010
- Exosc2: (TS28, RT-PCR) PMID:37940010
- Exosc3: (TS28, RT-PCR) PMID:37940010
- Exosc4: (TS28, RT-PCR) PMID:37940010
- Exosc5: (TS28, RT-PCR) PMID:37940010
- Exosc6: (TS28, RT-PCR) PMID:37940010
- Exosc7: (TS28, RT-PCR) PMID:37940010
- Exosc8: (TS28, RT-PCR) PMID:37940010; (TS28, knock-in reporter) PMID:24194600
- Exosc9: (TS28, RT-PCR) PMID:37940010
- Ext1: (TS22, RNA in situ) PMID:14681479; (TS28, northern) PMID:9703997
- Ext2: (TS28, northern) PMID:9232192; (TS22, RNA in situ) PMID:14681479
- Extl2: (TS28, RT-PCR) PMID:10965119; (TS28, northern) PMID:10965119; 1 more
- Extl3: (TS20, RNA in situ) PMID:14618397; (TS22, RNA in situ) PMID:14681479; 3 more
- Eya1 (EYA transcriptional coactivator and phosphatase 1): (TS23, RT-PCR) PMID:32988586; (TS22, RT-PCR) PMID:24440154; 14 more
- Eya2: (TS20, RNA in situ) PMID:9006082; (TS19, RNA in situ) PMID:9006082
- Eya3: (TS28, RT-PCR) PMID:19102749; (TS28, northern) PMID:9049631
- Eya4: (TS23, RNA in situ)
- Ezh1: (TS28, RT-PCR) PMID:40923763; (TS28, RT-PCR) PMID:9584197; 2 more
- Ezh2: (TS22, RNA in situ) PMID:19535498; (TS28, RT-PCR) PMID:40923763; 3 more
- Ezr: (TS28, RT-PCR); (TS28, RNA in situ); 2 more
- F11r: (TS28, RT-PCR) PMID:16914739; (TS23, RNA in situ) PMID:21267068
- F2: (TS28, RT-PCR) PMID:15265030
- F2r: (TS28, northern) PMID:15457341; (TS28, RT-PCR) PMID:16428450
- F2rl1: (TS28, knock-in reporter) PMID:24194600; (TS28, RT-PCR) PMID:16428450; 1 more
- F2rl2: (TS22, RT-PCR) PMID:21518438
- F2rl3: (TS28, northern) PMID:9716134
- F3: (TS28, immunohistochemistry) PMID:16409465; (TS28, RT-PCR) PMID:16409465
- F730043M19Rik: (TS28, RT-PCR) PMID:29716997; (TS24, RT-PCR) PMID:29716997; 1 more
- F8: (TS28, RT-PCR)
- Faap20: (TS28, knock-in reporter) PMID:25917546
- Fabp3 (fatty acid binding protein 3, muscle and heart): (TS28, RT-PCR); (TS28, RNA in situ); 2 more
- Fabp4: (TS23, RNA in situ) PMID:21267068
- Fabp6: (TS28, RT-PCR)
- Fadd: (TS28, RT-PCR); (TS28, knock-in reporter) PMID:24194600; 1 more
- Fads1: (TS22, RNA in situ) PMID:14681479
- Faf1: (TS28, western) PMID:18303090; (TS28, RT-PCR); 1 more
- Faim: (TS28, RT-PCR) PMID:11483211; (TS28, northern) PMID:11483211
- Faim2: (TS28, RT-PCR)
- Faiml: (TS28, RT-PCR) PMID:34326397
- Fam114a2: (TS22, RNA in situ) PMID:14681479
- Fam120b: (TS28, northern) PMID:17595322; (TS28, western) PMID:17595322; 1 more
- Fam120c: (TS28, RT-PCR) PMID:14585507
- Fam124b: (TS28, RT-PCR) PMID:23285124; (TS28, western) PMID:23285124; 1 more
- Fam13b: (TS28, knock-in reporter) PMID:24194600
- Fam151a: (TS28, knock-in reporter) PMID:24194600
- Fam167a: (TS23, RNA in situ) PMID:21267068
- Fam181a: (TS28, RT-PCR) PMID:26407640
- Fam181b: (TS28, RT-PCR) PMID:26407640
- Fam186b: (TS28, knock-in reporter) PMID:24194600
- Fam20a: (TS28, knock-in reporter) PMID:24194600
- Fam20c: (TS28, knock-in reporter) PMID:24194600
- Fam217b: (TS28, knock-in reporter) PMID:24194600
- Fam220a: (TS28, western) PMID:23917203; (TS28, northern) PMID:23917203
- Fam246a: (TS28, RT-PCR) PMID:32668405
- Fam3c: (TS28, western) PMID:27256505
- Fam53a: (TS20, RNA in situ); (TS23, RNA in situ)
- Fam53b: (TS28, knock-in reporter) PMID:24194600
- Fam72a (family with sequence similarity 72, member A): (TS28, knock-in reporter) PMID:24194600
- Fam89b: (TS24, northern) PMID:10512749
- Fanca: (TS28, RT-PCR) PMID:10936049; (TS28, western) PMID:11918676; 2 more
- Fancc: (TS27, RNA in situ) PMID:8789444
- Fance: (TS24, RNA in situ) PMID:15226823
- Fancg: (TS28, northern) PMID:11918676
- Fancl: (TS28, RT-PCR) PMID:12417526
- Fars2: (TS22, RNA in situ) PMID:14681479
- Farsb: (TS22, RNA in situ) PMID:14681479; (TS23, RNA in situ) PMID:21267068; 1 more
- Fasn: (TS22, RNA in situ) PMID:14681479
- Fastk: (TS28, knock-in reporter) PMID:24194600
- Fastkd2: (TS28, knock-in reporter) PMID:24194600
- Fastkd5 (FAST kinase domains 5): (TS23, RNA in situ) PMID:21267068; (TS28, knock-in reporter) PMID:24194600
- Fat1: (TS28, RT-PCR) PMID:16059920
- Fat2: (TS28, RT-PCR) PMID:16059920
- Fat3: (TS28, western) PMID:17131403; (TS28, RT-PCR) PMID:31202927
- Fat4: (TS22, RNA in situ) PMID:32182215; (TS28, RT-PCR) PMID:16059920
- Fblim1 (filamin binding LIM protein 1): (TS28, northern) PMID:14757752
- Fbln1: (TS27, northern) PMID:8850569; (TS25, northern) PMID:16061471; 2 more
- Fbln2 (fibulin 2): (TS21, RNA in situ) PMID:8850569; (TS23, RNA in situ) PMID:28705898; 2 more
- Fbln7: (TS28, knock-in reporter) PMID:24194600
- Fbn1: (TS21, RNA in situ); (TS28, northern) PMID:17943183
- Fbn2: (TS23, RNA in situ) PMID:28705898; (TS20, RNA in situ)
- Fbp1 (fructose bisphosphatase 1): (TS27, RNA in situ) PMID:33737325; (TS23, RNA in situ); 3 more
- Fbp2: (TS28, RT-PCR); (TS23, RNA in situ)
- Fbxl20: (TS28, knock-in reporter) PMID:24194600
- Fbxl21: (TS28, knock-in reporter) PMID:24194600
- Fbxl22: (TS28, knock-in reporter) PMID:24194600
- Fbxl5: (TS28, RT-PCR) PMID:23135277
- Fbxl8: (TS28, RT-PCR) PMID:15537664
- Fbxl9: (TS28, RT-PCR) PMID:15537664
- Fbxo11 (F-box protein 11): (TS26, immunohistochemistry) PMID:17035249; (TS27, immunohistochemistry) PMID:17035249; 5 more
- Fbxo15 (F-box protein 15): (TS28, northern) PMID:12787504
- Fbxo25: (TS28, northern) PMID:16278047
- Fbxo30: (TS20, RNA in situ); (TS28, knock-in reporter) PMID:24194600
- Fbxo31: (TS28, knock-in reporter) PMID:24194600
- Fbxo38: (TS28, northern) PMID:14729953

Identifier: EMAPA:17373
Parent terms: is a organ; part of urinary system
Child terms with annotated genes: metanephric mesenchyme (1186); primitive collecting duct (1344); renal pelvis (372); renal cortex (2616); nephrogenic interstitium (152); early nephron (1143); renal calyx (293); renal capsule (71); renal medulla (803); cap mesenchyme (1049); pretubular aggregate (84); renal vesicle (193); comma-shaped body (168); ureteric trunk (1131); nephrogenic zone (1502); s-shaped body (370); capillary loop renal corpuscle (172); renal tubule (779); developing vasculature of metanephros (23); collecting duct (1425); stage IV immature nephron (847); mature nephron (862); renal interstitium (1299); renal capillary (44); renal small blood vessel (97); metanephros epithelium (205); metanephros glomerular epithelium (2); nephron (1231); renal corpuscle (32); metanephros parietal epithelium (45); metanephros visceral epithelium (140); mesenchyme of metanephros (269); renal lymphatic (6)
